# alkanesulfonate monooxygenase complex

Organism: Escherichia coli K-12
Source: Gene Ontology annotations
Aspect: cellular component
Evidence codes: IDA direct assay; IPI physical interaction

A protein complex capable of alkanesulfonate monooxygenase activity. Involved in the utilization of alkanesulfonates as sulfur sources under conditions of sulfate or cysteine starvation, catalyzing the conversion of alkanesulfonates into aldehydes and sulfite. In E.coli the complex consists of a SsuD tetramer.

Genes annotated directly (1):
- ssuD (FMNH2-dependent alkanesulfonate monooxygenase): part of, IDA PMID:10480865; IPI PMID:12445781

Identifier: GO:1990201
Parent terms: is a oxidoreductase complex; part of cytosol
